# hypoxia hypersensitive

Organism: Caenorhabditis elegans
Source: WormBase phenotype annotations

Animals respond to hypoxic (low oxygen levels) stress after a shorter exposure time compared to control.

Genes whose perturbation gives this phenotype (20):
- nhr-49 (NR LBD domain-containing protein;Nuclear hormone receptor family member nhr-49): (allele) WBPaper00062603
- hpk-1 (Homeodomain-interacting protein kinase 1): (allele) WBPaper00062603
- aha-1 (Aryl hydrocarbon receptor nuclear translocator homolog): (RNAi) WBPaper00031018
- san-1 (BUB1 N-terminal domain-containing protein): (allele) WBPaper00034694
- hsp-3 (Heat shock 70 kDa protein C): (allele) WBPaper00037064
- dyn-1 (Dynamin): (allele) WBPaper00046162
- aak-2 (5'-AMP-activated protein kinase catalytic subunit alpha-2): (allele) WBPaper00034694
- C02C6.16: (allele) WBPaper00046162
- lgg-2 (Protein lgg;Protein lgg-2): (allele) WBPaper00062603
- cpl-1 (Cathepsin L-like): (RNAi) WBPaper00031025
- gskl-2 (Protein kinase domain-containing protein): (RNAi) WBPaper00031018
- hif-1 (Hypoxia-inducible factor 1;PAS domain-containing protein): (allele) WBPaper00034694; (RNAi) WBPaper00031018
- tra-3 (Calpain-5): (RNAi) WBPaper00031025
- nhr-67 (Nuclear hormone receptor family member nhr-67): (RNAi) WBPaper00062603
- cep-1 (Transcription factor cep-1): (allele) WBPaper00004919
- spe-8 (Spermatocyte protein spe-8): (RNAi) WBPaper00031018
- epg-6 (Ectopic P granules protein 6): (allele) WBPaper00062603
- hsp-4 (Endoplasmic reticulum chaperone BiP homolog;Heat shock 70 kDa protein D): (allele) WBPaper00037064
- hlh-8 (Twist-related protein): (RNAi) WBPaper00031018
- npp-5 (Nuclear pore complex protein 5): (allele) WBPaper00040620

Identifier: WBPhenotype:0001989
Parent terms: is a hypoxia response variant
